Gene set: PCBP1
Species: Homo sapiens
Database: Harmonizome dataset Pathway Commons Protein-Protein Interactions
Description: poly(rC) binding protein 1. This intronless gene is thought to have been generated by retrotransposition of a fully processed PCBP-2 mRNA. This gene and PCBP-2 have paralogues (PCBP3 and PCBP4) which are thought to have arisen as a result of duplication events of entire genes. The protein encoded by this gene appears to be multifunctional. It along with PCBP-2 and hnRNPK corresponds to the major cellular poly(rC)-binding protein. It contains three K-homologous (KH) domains which may be involved in RNA binding. This encoded protein together with PCBP-2 also functions as translational coactivators of poliovirus RNA via a sequence-specific interaction with stem-loop IV of the IRES and promote poliovirus RNA replication by binding to its 5'-terminal cloverleaf structure. It has also been implicated in translational control of the 15-lipoxygenase mRNA, human Papillomavirus type 16 L2 mRNA, and hepatitis A virus RNA. The encoded protein is also suggested to play a part in formation of a sequence-specific alpha-globin mRNP complex which is associated with alpha-globin mRNA stability. [provided by RefSeq, Jul 2008] (NCBI Entrez Gene Database, 5093)
Link: http://www.ncbi.nlm.nih.gov/gene/5093
Set type: interacting protein
Association: protein-protein associations from low-throughput or high-throughput protein-protein interaction data
Measurement: association by data aggregation

Genes (2322):
A1CF, A2ML1, AARS1, AASS, ABAT, ABCB7, ABCD1, ABCE1, ABCF1, ABCF3, ABHD12, ABT1, ACAA1, ACACA, ACAD9, ACADM, ACADVL, ACAT1, ACIN1, ACLY, ACO2, ACOT8, ACOT9, ACOX1, ACP1,
ACSL4, ACSM3, ACSS2, ACTA2, ACTB, ACTBL2, ACTC1, ACTG1, ACTG2, ACTL6A, ACTN1, ACTN2, ACTN3, ACTN4, ACTR1A, ACTR2, ACTR3, ACTR6, ADAMTSL4, ADAR, ADD1, ADD3, ADK, ADNP, ADRB2,
AFDN, AFG2A, AFG3L2, AGBL1, AGL, AGO1, AGO2, AGPAT5, AGR2, AHCY, AHNAK, AHSG, AIFM1, AIMP1, AIMP2, AK2, AKAP1, AKAP8, AKAP8L, AKR7A2, ALAD, ALB, ALDH18A1, ALDH1B1, ALDH1L2,
ALDH2, ALDH3A2, ALDH9A1, ALDOA, ALDOC, ALG1, ALKBH2, ALKBH5, ALMS1, ALYREF, AMPD1, ANAPC1, ANAPC2, ANAPC7, ANK2, ANKHD1, ANKRD17, ANKRD28, ANKRD30B, ANLN, ANP32A, ANP32B, ANPEP, ANXA1, ANXA11,
ANXA2, ANXA3, ANXA4, ANXA5, ANXA7, AP1B1, AP2A1, AP2B1, AP2M1, AP2S1, AP3B1, AP3D1, AP3S1, APEH, APEX1, API5, APMAP, APOBEC3B, APOE, APP, APRT, APTX, AQR, ARCN1, ARF1,
ARF4, ARF5, ARFGEF2, ARFIP1, ARG1, ARGLU1, ARHGAP1, ARHGAP4, ARHGDIB, ARHGEF1, ARHGEF2, ARHGEF7, ARID1A, ARID3A, ARID3B, ARL1, ARL2, ARL8A, ARPC3, ARPC4, ARRB1, ASAH1, ASCC2, ASCC3, ASF1A,
ASF1B, ASNS, ASPH, ASS1, ATAD1, ATAD3A, ATAD3C, ATF2, ATG3, ATG4B, ATG7, ATIC, ATL3, ATP1A1, ATP1A2, ATP1A3, ATP1A4, ATP1B3, ATP2A1, ATP2A2, ATP2A3, ATP2B1, ATP2B2, ATP2B3, ATP2B4,
ATP4A, ATP5F1A, ATP5F1B, ATP5F1C, ATP5F1D, ATP5ME, ATP5MF, ATP5MG, ATP5MK, ATP5PB, ATP5PD, ATP5PF, ATP5PO, ATP6V1A, ATP6V1B2, ATP6V1H, ATXN10, ATXN2L, AUH, AUP1, AURKB, AZGP1, BABAM2, BAG2, BAG4,
BAG6, BANF1, BASP1, BAX, BAZ1A, BCAP31, BCAR3, BCAS2, BCKDHA, BCLAF1, BCR, BID, BLVRB, BOLA2, BPIFC, BPNT1, BRD2, BRD4, BRD7, BRD8, BRIX1, BSG, BTAF1, BUB1, BUB1B,
BUB3, BUD23, BUD31, BYSL, BZW1, BZW2, C11orf58, C18orf32, C19orf53, C1orf35, C1QBP, C3, C8orf33, CACYBP, CAD, CALD1, CALM1, CALML5, CALR, CALU, CAMK2D, CAMK2G, CAMSAP3, CAND1, CANX,
CAP1, CAPG, CAPN1, CAPN2, CAPNS1, CAPRIN1, CAPZA1, CAPZA2, CAPZB, CARD10, CARD9, CARM1, CARS1, CASP3, CAT, CAV3, CAVIN1, CAVIN3, CBL, CBR3, CBS, CBX3, CCAR1, CCDC124, CCDC22,
CCDC47, CCDC59, CCDC85B, CCDC85C, CCDC86, CCDC88C, CCN1, CCNB1, CCT2, CCT3, CCT4, CCT5, CCT6A, CCT7, CCT8, CD2AP, CD44, CD81, CD9, CDC16, CDC20, CDC23, CDC27, CDC37, CDC42,
CDC5L, CDC73, CDIPT, CDK1, CDK2, CDK2AP1, CDK4, CDK5, CDK9, CDKN2AIP, CELF1, CELF2, CELF3, CEP170, CEP55, CEPT1, CES2, CFAP410, CFL1, CGGBP1, CHCHD1, CHCHD3, CHCHD6, CHD1L, CHD4,
CHD8, CHEK1, CHERP, CHI3L1, CHLSN, CHMP2A, CHMP4B, CHP1, CHTF18, CIRBP, CKAP4, CKAP5, CKB, CLASP1, CLASRP, CLGN, CLIC1, CLINT1, CLPB, CLPP, CLPX, CLTA, CLTC, CLTCL1, CMAS,
CMYA5, CNBP, CNDP2, CNN3, CNOT1, CNOT10, CNOT11, CNOT12, CNOT3, CNP, COA6, COASY, COBLL1, COG1, COG4, COG6, COL17A1, COLGALT1, COPA, COPB1, COPB2, COPE, COPG1, COPG2, COPS2,
COPS3, COPS4, COPS5, COPS6, COPS7A, COPS7B, COPS8, COPZ1, CORO1C, CORO7, COX17, COX4I1, COX5A, COX6C, COXFA4, CPS1, CPSF1, CPSF2, CPSF3, CPSF6, CPSF7, CPT1A, CPT2, CPVL, CRCP,
CRKL, CRY1, CRY2, CRYBG1, CS, CSDE1, CSE1L, CSNK1A1, CSNK2A1, CSNK2B, CSTA, CSTB, CSTF1, CSTF2, CSTF3, CTCF, CTNNA1, CTNNB1, CTNND1, CTPS1, CTPS2, CTSA, CTSD, CTSH, CTTN,
CUL1, CUL2, CUL3, CUL4A, CUL4B, CUL5, CWC15, CWC27, CWF19L1, CWF19L2, CYB5B, CYB5R3, CYC1, CYCS, CYFIP1, CYFIP2, CYP2C8, CYP4Z2P, CYRIA, CYRIB, DAD1, DAGLB, DAP3, DARS1, DARS2,
DAZAP1, DBN1, DBR1, DCD, DCPH1, DCTN2, DCXR, DDB1, DDB2, DDOST, DDRGK1, DDX1, DDX17, DDX18, DDX19A, DDX19B, DDX20, DDX21, DDX23, DDX24, DDX27, DDX28, DDX39A, DDX39B, DDX3X,
DDX3Y, DDX41, DDX42, DDX46, DDX47, DDX5, DDX50, DDX52, DDX54, DDX55, DDX56, DDX6, DECR1, DECR2, DEPDC7, DES, DGAT2L7P, DGCR8, DHCR24, DHCR7, DHRS2, DHRS7, DHRS7B, DHX15, DHX16,
DHX29, DHX30, DHX38, DHX57, DHX8, DHX9, DIAPH1, DIDO1, DIMT1, DIS3, DIS3L2, DKC1, DLAT, DLD, DLST, DMAP1, DNAAF4, DNAAF5, DNAH1, DNAJA1, DNAJA2, DNAJA3, DNAJA4, DNAJB1, DNAJB6,
DNAJC10, DNAJC11, DNAJC7, DNAJC8, DNAJC9, DNM1, DNM1L, DNM2, DNM3, DNMT1, DOCK5, DOCK7, DOCK8, DOK1, DPM1, DPY30, DPYSL2, DR1, DRAP1, DRG1, DROSHA, DSC2, DSG1, DSP, DSTN,
DTD1, DTYMK, DUS3L, DUT, DVL1, DVL2, DVL3, DYNC1H1, DYNC1I2, DYNC1LI1, DYNC1LI2, EBNA1BP2, ECH1, ECPAS, ECT2, EDC4, EED, EEF1A1, EEF1A1P5, EEF1A2, EEF1B2, EEF1D, EEF1E1, EEF1G, EEF2,
EFHD2, EFTUD2, EHD1, EHD4, EHHADH, EHMT1, EIF1B, EIF2AK2, EIF2B4, EIF2D, EIF2S1, EIF2S2, EIF2S3, EIF3A, EIF3B, EIF3C, EIF3D, EIF3E, EIF3F, EIF3G, EIF3H, EIF3I, EIF3K, EIF3L, EIF3M,
EIF4A1, EIF4A2, EIF4A3, EIF4B, EIF4E, EIF4ENIF1, EIF4G1, EIF4G2, EIF4G3, EIF4H, EIF5A, EIF5A2, EIF5AL1, EIF5B, EIF6, ELAVL1, ELF2, ELMO1, ELMO2, ELOB, ELOC, ELP1, EMD, EMG1, EML4,
ENAH, ENO1, ENO2, EP400, EPB41, EPB41L2, EPB41L3, EPB41L5, EPDR1, EPHX1, EPN1, EPPK1, EPRS1, EPS15, EPS15L1, EPS8L2, ERAL1, ERCC1, ERCC3, ERCC6L, ERG, ERGIC3, ERH, ERI1, ERLIN1,
ERLIN2, ERO1A, ERP29, ESD, ESF1, ESYT1, ESYT2, ETF1, ETFA, ETV6, EWSR1, EXOC2, EXOC4, EXOC5, EXOC7, EXOSC1, EXOSC10, EXOSC2, EXOSC4, EXOSC5, EXOSC6, EXOSC7, EXOSC9, EZR, F7,
FAF1, FAF2, FAM110A, FAM110B, FAM120A, FAM162A, FAM186B, FAM91A1, FANCD2, FANCI, FAR1, FARSB, FASN, FASTKD2, FAU, FBL, FBXO28, FBXO6, FBXW7, FBXW8, FDFT1, FEN1, FERMT1, FERMT2, FERMT3,
FGFBP1, FH, FHOD1, FIG4, FIP1L1, FIS1, FKBP1A, FKBP4, FKBP8, FLCN, FLG2, FLNA, FLNB, FLNC, FLOT1, FMR1, FN1, FNIP1, FNTB, FOXK1, FSCN1, FTSJ3, FUBP1, FUBP3, FUS,
FXR1, G3BP1, G3BP2, G6PD, GABARAP, GABARAPL1, GABARAPL2, GALK1, GANAB, GAPDH, GAPVD1, GAR1, GARS1, GART, GATAD2A, GCDH, GCN1, GDI1, GDI2, GEMIN4, GEMIN5, GEMIN6, GFAP, GFPT1, GFPT2,
GGCT, GH1, GID8, GIGYF1, GLA, GLMN, GLRX3, GLS, GLUD1, GLUD2, GMPPA, GMPS, GNA12, GNA13, GNAI2, GNAI3, GNAL, GNAO1, GNAS, GNAT3, GNB1L, GNB2, GNB3, GNE, GNL3,
GOLGA7, GOLGB1, GOT1, GP1BB, GPA33, GPC4, GPC6, GPI, GPKOW, GPN1, GPS2, GRB2, GRB7, GRK2, GRK3, GRPEL1, GRSF1, GRWD1, GSDME, GSN, GSTK1, GSTP1, GTF2B, GTF2E1, GTF2E2,
GTF2F2, GTF2I, GTF3C1, GTF3C2, GTF3C3, GTF3C4, GTF3C5, GTPBP1, GTPBP10, GTPBP4, GUF1, GULP1, GVINP1, GYG1, GYS1, H1-0, H1-1, H1-10, H1-2, H1-3, H1-4, H1-5, H1-6, H2AC4, H2AZ2,
H2BC13, H2BC21, H3-3A, H3-4, H4C6, HACD3, HACL2, HADHA, HADHB, HARS1, HARS2, HASPIN, HAT1, HAUS7, HBA2, HBE1, HBG1, HBG2, HBS1L, HBZ, HDAC1, HDAC2, HDHD5, HDLBP, HEATR1,
HEATR3, HEBP2, HELLS, HEXIM1, HEXIM2, HIC2, HIGD1A, HIP1, HIP1R, HIRA, HK1, HK2, HKDC1, HLA-B, HLA-C, HLTF, HM13, HMGA1, HMGA2, HMGB1, HMGB2, HMGB3, HNF4A, HNRNPA0, HNRNPA1,
HNRNPA1L2, HNRNPA2B1, HNRNPA3, HNRNPAB, HNRNPC, HNRNPCL1, HNRNPD, HNRNPDL, HNRNPF, HNRNPH1, HNRNPH2, HNRNPH3, HNRNPK, HNRNPL, HNRNPLL, HNRNPM, HNRNPR, HNRNPU, HNRNPUL1, HNRNPUL2, HP1BP3, HPRT1, HPSE, HSCB, HSD17B10,
HSD17B12, HSD17B4, HSD17B8, HSDL2, HSP90AA1, HSP90AA2P, HSP90AA4P, HSP90AB1, HSP90AB2P, HSP90AB4P, HSP90B1, HSPA12A, HSPA1B, HSPA1L, HSPA4, HSPA5, HSPA6, HSPA7, HSPA8, HSPA9, HSPB1, HSPBP1, HSPD1, HSPE1, HSPH1,
HTATSF1, HUWE1, HYOU1, IARS1, IDH1, IDH2, IDH3A, IDH3B, IDH3G, IFI16, IGBP1, IGF2BP1, IGF2BP2, IGF2BP3, IGF2R, IGHG1, IGHG2, IGHM, IGKV1-5, IK, IKBIP, IKBKB, IKBKE, IKBKG, ILF2,
ILF3, ILKAP, IMMT, IMP3, IMPDH2, INPP4B, INPPL1, INTS1, INTS3, INTS6, INTS8, IPO13, IPO4, IPO5, IPO7, IPO8, IPO9, IQGAP1, IQGAP2, IQGAP3, IRAK1, IRS4, IST1, ITGA2, ITGA4,
ITGA5, ITGB1, ITGB2, ITGB4, ITPK1, ITSN2, JUP, KANSL1, KARS1, KBTBD6, KCMF1, KCNAB1, KCNAB2, KCNH2, KCTD12, KDM1A, KEAP1, KHDRBS1, KHSRP, KIDINS220, KIF11, KIF21A, KIF2A, KIF2C, KIF4A,
KIF5A, KIF5B, KIF5C, KIFC1, KLC1, KLC4, KLF16, KNL1, KNSTRN, KNTC1, KPNA2, KPNA4, KPNB1, KRT1, KRT10, KRT13, KRT14, KRT16, KRT17, KRT18, KRT19, KRT2, KRT24, KRT3, KRT4,
KRT5, KRT6A, KRT6B, KRT6C, KRT7, KRT71, KRT75, KRT76, KRT77, KRT8, KRT82, KRT9, KRTCAP2, KTN1, KYAT3, KYNU, LAD1, LAMP1, LANCL1, LAP3, LARP1, LARP4, LARP4B, LARS1, LAS1L,
LASP1, LCP1, LDHA, LDHB, LENG9, LETM1, LETM2, LGALS1, LGALS3BP, LGALS4, LGALS7B, LGMN, LIG3, LIMS1, LIN28B, LLGL1, LLGL2, LLPH, LMAN1, LMAN2, LMNA, LMNB1, LMO7, LONP1, LPCAT1,
LPCAT2, LRCH2, LRPPRC, LRRC1, LRRC40, LRRC47, LRRC59, LRRC8C, LRWD1, LSM1, LSM12, LSM14A, LSM14B, LSM2, LSM3, LSM4, LSM6, LSM7, LTN1, LTV1, LUC7L, LUC7L2, LUC7L3, LYAR, LYPLA1,
LYPLA2, LYPLAL1, LYZ, M6PR, MACF1, MACROD1, MACROH2A1, MAD1L1, MAD2L1, MAGEE2, MAGOH, MAIP1, MAP1S, MAP2K4, MAP2K7, MAP4, MAP4K4, MAP7, MAPK1, MAPK3, MAPK8, MAPKAP1, MAPRE1, MARCKS, MARCKSL1,
MARK2, MARK3, MARS1, MATR3, MAX, MBNL1, MCC, MCM2, MCM3, MCM4, MCM5, MCM6, MCM7, MDH2, MDN1, ME2, MED1, MED12, MED12L, MED14, MED16, MED4, MELK, MEMO1, METAP2,
METTL1, METTL17, MGME1, MICU1, MIF, MINPP1, MLF2, MLLT11, MMS19, MOGS, MORF4L2, MOV10, MPG, MPHOSPH10, MPO, MPP2, MRE11, MRM1, MROH1, MRPL12, MRPL19, MRPL43, MRPL48, MRPL9, MRPS11,
MRPS12, MRPS14, MRPS16, MRPS18B, MRPS18C, MRPS2, MRPS22, MRPS23, MRPS27, MRPS28, MRPS31, MRPS34, MRPS35, MRPS7, MRPS9, MRTO4, MSH2, MSH3, MSH6, MSI2, MSN, MTA2, MTA3, MTDH, MTFMT,
MTHFD1, MTHFD1L, MTREX, MVB12A, MVP, MX1, MYBBP1A, MYC, MYDGF, MYH10, MYH11, MYH14, MYH9, MYL12B, MYL6, MYL6B, MYO15B, MYO18A, MYO1B, MYO1C, MYO1E, MYO1F, MYO5C, MYO6, MYO9A,
MYO9B, NAA15, NAA38, NACA, NACA4P, NACC1, NADSYN1, NAP1L1, NAPA, NARS1, NARS2, NAT10, NBN, NBR1, NCAPD2, NCAPD3, NCAPG, NCAPH, NCKAP1, NCKAP1L, NCOA7, NCOR1, NCSTN, NDC80, NDUFA13,
NDUFA2, NDUFA5, NDUFA8, NDUFAF3, NDUFAF4, NDUFS1, NDUFS2, NDUFS3, NDUFS7, NEDD4, NEK9, NELFB, NELFE, NF1, NFATC2IP, NFKB2, NHERF1, NIBAN1, NIBAN2, NIF3L1, NIP7, NIPBL, NIPSNAP1, NIPSNAP2, NKRF,
NME1, NME2, NME2P1, NMT1, NOA1, NOB1, NOC3L, NOC4L, NOLC1, NOMO1, NOMO3, NONO, NOP14, NOP16, NOP2, NOP53, NOP56, NOP9, NOS2, NOVA1, NPEPPS, NPLOC4, NPM1, NQO1, NRDC,
NRG1, NSDHL, NSF, NSMAF, NSRP1, NSUN2, NSUN5, NTPCR, NUCLEOLIN, NUDC, NUDT1, NUDT16, NUDT16L1, NUDT21, NUF2, NUFIP2, NUMA1, NUP107, NUP133, NUP153, NUP155, NUP188, NUP205, NUP210, NUP214,
NUP88, NUP93, NUSAP1, NXF1, OAT, OGDH, OGDHL, OLA1, OPA1, OPLAH, ORC2, ORC3, OSBP, OSBPL8, OTUB1, OTULINL, OXSR1, P4HA1, P4HB, PA2G4, PABPC1, PABPC3, PABPC4, PABPN1, PAFAH1B3,
PAICS, PAK1, PAK4, PAN2, PARD3, PARP1, PARP2, PARVA, PARVB, PATL1, PATZ1, PBXIP1, PCBD1, PCBP2, PCBP3, PCBP4, PCGF2, PCK2, PCM1, PCMT1, PCNA, PCNT, PCYOX1, PDCD10, PDCD6,
PDCD6IP, PDF, PDHA1, PDHB, PDIA3, PDIA4, PDIA6, PDLIM7, PDXK, PECR, PEG10, PEG3, PELO, PER1, PER2, PES1, PFDN2, PFKFB2, PFKL, PFKM, PFKP, PFN1, PFN2, PGAM1, PGAM2,
PGAM4, PGAM5, PGD, PGK1, PGM2, PGRMC1, PGRMC2, PHB1, PHB2, PHF3, PHF5A, PHGDH, PI4KA, PICALM, PIK3CA, PIK3R2, PIN1, PIP, PIP4K2A, PIP4K2C, PKLR, PKM, PKN2, PKP1, PKP3,
PLA2G4A, PLAA, PLCB3, PLCD3, PLEC, PLEK2, PLIN3, PLK1, PLOD1, PLOD3, PLRG1, PLS1, PLS3, PMVK, PNKD, PNKP, PNN, PNO1, PNP, PNPLA6, POF1B, POFUT2, POLB, POLD1, POLD2,
POLD3, POLDIP2, POLDIP3, POLE, POLG, POLG2, POLR1A, POLR1C, POLR1D, POLR1G, POLR2A, POLR2B, POLR2C, POLR2E, POLR2H, POLR2I, POLR3A, POLR3B, POLR3C, POLR3D, POLR3E, POLR3F, POLRMT, POP1, POP4,
POP5, POT1, PPA1, PPA2, PPFIA1, PPIA, PPIB, PPID, PPIF, PPIG, PPIH, PPIL1, PPIL3, PPIL4, PPM1D, PPP1CA, PPP1CB, PPP1CC, PPP1R10, PPP1R13B, PPP1R8, PPP2CA, PPP2CB, PPP2R1A, PPP2R1B,
PPP2R2A, PPP2R2B, PPP2R2D, PPP2R5C, PPP6C, PPT1, PRCC, PRDX1, PRDX2, PRDX3, PRDX4, PRDX5, PRDX6, PRH2, PRICKLE1, PRICKLE3, PRKAA1, PRKACA, PRKACB, PRKAG1, PRKAR2A, PRKCA, PRKCD, PRKCI, PRKCZ,
PRKDC, PRMT1, PRMT5, PRP4K, PRPF19, PRPF3, PRPF31, PRPF38B, PRPF39, PRPF4, PRPF6, PRPF8, PRPH, PRPS2, PRR4, PRRC2A, PRRC2C, PRXL2A, PSIP1, PSMA1, PSMA2, PSMA3, PSMA4, PSMA5, PSMA6,
PSMA7, PSMB1, PSMB2, PSMB3, PSMB4, PSMB5, PSMC1, PSMC2, PSMC3, PSMC4, PSMC5, PSMC6, PSMD1, PSMD11, PSMD12, PSMD13, PSMD14, PSMD2, PSMD3, PSMD4, PSMD6, PSMD7, PSMD9, PSME3, PSME4,
PSPC1, PSTPIP2, PTBP1, PTBP2, PTBP3, PTCD1, PTCD3, PTER, PTGES2, PTGES3, PTK2B, PTMA, PTOV1, PTPN1, PTPN11, PTPN13, PTPN14, PTPN23, PTRH2, PUF60, PUM1, PUS1, PUS7, PUS7L, PWP1,
PYCR1, PYCR3, PYGB, QARS, QKI, QPCT, RAB10, RAB11A, RAB11B, RAB14, RAB15, RAB1A, RAB1B, RAB21, RAB2A, RAB2B, RAB33B, RAB35, RAB39A, RAB3GAP2, RAB5B, RAB5C, RAB6A, RAB7A, RAC1,
RAC2, RACGAP1, RACK1, RAD18, RAD23A, RAD50, RAF1, RALY, RAMAC, RAN, RANBP1, RANBP2, RANBP6, RANBP9, RANGAP1, RAP1B, RAP2B, RAP2C, RARS1, RARS2, RASAL3, RASSF10, RASSF7, RASSF9, RAVER1,
RBBP4, RBBP5, RBBP6, RBBP7, RBM10, RBM11, RBM12, RBM14, RBM15, RBM17, RBM19, RBM22, RBM26, RBM27, RBM28, RBM3, RBM34, RBM39, RBM4, RBM42, RBM45, RBM7, RBM8A, RBMX, RBMXL2,
RCBTB1, RCC1, RCC2, RCN2, RCOR1, RDX, RECQL, RFC1, RFC2, RFC3, RFC4, RFC5, RFT1, RFX1, RFX5, RHOC, RIF1, RNASEH1, RNF130, RNF17, RNF32-DT, RNGTT, RNH1, RNMT, RNPEP,
RO60, ROCK2, RPA1, RPA2, RPA3, RPF2, RPL10, RPL10A, RPL10L, RPL11, RPL12, RPL13, RPL13A, RPL14, RPL15, RPL17, RPL18, RPL18A, RPL19, RPL21, RPL22, RPL23, RPL23A, RPL24, RPL26,
RPL26L1, RPL27, RPL27A, RPL28, RPL29, RPL3, RPL30, RPL31, RPL32, RPL35, RPL36, RPL36A, RPL37, RPL37A, RPL38, RPL4, RPL5, RPL6, RPL7, RPL7A, RPL7L1, RPL8, RPLP0, RPLP1, RPLP2,
RPN1, RPN2, RPP30, RPP38, RPS10, RPS11, RPS12, RPS13, RPS14, RPS15, RPS15A, RPS16, RPS17, RPS18, RPS19, RPS2, RPS20, RPS21, RPS23, RPS24, RPS25, RPS26, RPS27, RPS28, RPS29,
RPS3, RPS3A, RPS4X, RPS4Y1, RPS4Y2, RPS5, RPS6, RPS6KA1, RPS6KA2, RPS6KA3, RPS6KA4, RPS6KB2, RPS7, RPS8, RPS9, RPSA, RPTN, RRM1, RRP1, RRP12, RRS1, RSL1D1, RSU1, RTCA, RTCB,
RTN4, RTRAF, RUVBL1, RUVBL2, RXRB, S100A10, S100A11, S100A14, S100A16, S100A2, S100A7, S100A8, S100A9, SACK1H, SACM1L, SAFB2, SAMHD1, SAPCD2, SAR1B, SARS1, SART1, SART3, SATB1, SCAF11, SCAF8,
SCAMP3, SCAP, SCCPDH, SCFD2, SCO2, SCP2, SCRIB, SCYL1, SCYL2, SDAD1, SDCBP, SDF4, SDHA, SDHB, SEC22B, SEC23A, SEC23B, SEC24A, SEC24B, SEC24C, SEC31A, SEC61A1, SEC61B, SEC63, SEH1L,
SENP3, SEPTIN2, SEPTIN7, SEPTIN9, SERBP1, SERPINB1, SERPINB13, SERPINB2, SERPINB3, SERPINB4, SERPINB6, SERPINB8, SERPINH1, SET, SETX, SF1, SF3A1, SF3A2, SF3A3, SF3B1, SF3B2, SF3B3, SF3B4, SF3B5, SFI1,
SFN, SFPQ, SFXN1, SFXN3, SGPL1, SGTA, SH3BP1, SHC1, SHMT2, SHOC2, SHROOM3, SIN3A, SKP1, SLC16A1, SLC1A3, SLC1A5, SLC25A1, SLC25A10, SLC25A11, SLC25A12, SLC25A13, SLC25A18, SLC25A24, SLC25A3, SLC25A4,
SLC25A5, SLC25A6, SLC2A1, SLC37A4, SLC3A2, SLC7A5, SLIRP, SLIT2, SLK, SLTM, SMARCA4, SMARCA5, SMARCAD1, SMARCAL1, SMARCB1, SMARCC1, SMARCC2, SMARCD1, SMARCE1, SMC1A, SMC2, SMC3, SMC4, SMCHD1, SMG1,
SMN2, SMR3B, SMU1, SMURF2, SNAPC4, SND1, SNRNP200, SNRNP40, SNRNP70, SNRPA, SNRPA1, SNRPB, SNRPB2, SNRPC, SNRPD1, SNRPD2, SNRPD3, SNRPE, SNRPF, SNRPG, SNU13, SNW1, SNX12, SNX2, SNX24,
SNX3, SON, SOX15, SPAG5, SPATS2L, SPEN, SPRR2E, SPTAN1, SPTBN1, SPTLC1, SQOR, SQSTM1, SREK1, SRI, SRM, SRP14, SRP54, SRP68, SRP72, SRP9, SRPK1, SRPK2, SRPK3, SRPRA, SRPRB,
SRRM1, SRRM2, SRRT, SRSF1, SRSF10, SRSF11, SRSF2, SRSF3, SRSF4, SRSF5, SRSF6, SRSF7, SRSF8, SRSF9, SSB, SSBP1, SSR1, SSR3, SSR4, SSRP1, SSUH2, ST13, ST13P4, STAB1, STAG2,
STARD10, STAT1, STAT2, STAT3, STAT5B, STAU1, STBD1, STIP1, STK24, STMN1, STOM, STOML2, STON2, STOX2, STRAP, STRN3, STUB1, STXBP2, SUB1, SUCLG1, SUGT1, SUMO1, SUMO2, SUMO3, SUN2,
SUPT16H, SUPT4H1, SUPT5H, SURF4, SV2A, SYK, SYMPK, SYNCRIP, SYNE1, SYNGR1, SYNJ2BP, TACSTD2, TAF10, TAF15, TAF5L, TAGLN2, TALDO1, TANC2, TARDBP, TARS1, TARS2, TBC1D15, TBC1D2B, TBL1XR1, TBL2,
TCERG1, TCF3, TCOF1, TCP1, TECR, TEFM, TENM3, TERF2, TEX10, TF, TFAM, TFB2M, TFG, TFPI, TFRC, TGM1, THAP1, THAP11, THBS1, THOC6, THRAP3, THUMPD1, TIA1, TIAL1, TIMM10,
TIMM23, TIMM44, TIMM50, TIMM9, TJP1, TJP2, TKFC, TKT, TLN1, TLN2, TM9SF2, TMED10, TMED2, TMEM109, TMEM160, TMEM205, TMEM214, TMEM33, TMOD3, TMPO, TMX1, TNFAIP2, TNIK, TNPO1, TNPO2,
TNPO3, TNRC6B, TNS2, TOMM22, TOMM34, TOMM70, TOP1, TOP2A, TOX4, TP53, TP53BP2, TP53I3, TPI1, TPM1, TPM3, TPM4, TPP1, TPR, TPT1, TPX2, TRA2A, TRA2B, TRAF6, TRAP1, TRIM21,
TRIM25, TRIM28, TRIM29, TRIP13, TRMT112, TRMT1L, TRMT2A, TRMT6, TRMT61A, TRMT61B, TRRAP, TRUB1, TSC22D1, TSC22D4, TSG101, TSLIG2, TSLIG3A, TSLIG3B, TSN, TSR1, TSR2, TTC1, TTC27, TTC39B, TTC9C,
TTLL12, TUBA1A, TUBA1B, TUBA1C, TUBA3C, TUBA4A, TUBAL3, TUBB, TUBB1, TUBB2A, TUBB3, TUBB4A, TUBB4B, TUBB6, TUBB8, TUBG1, TUBGCP2, TUBGCP3, TUBGCP4, TUFM, TWF1, TXN, TXNDC5, TYMS, U2AF1,
U2AF2, U2SURP, UBA1, UBA5, UBA52, UBA7, UBAP2L, UBC, UBD, UBE2C, UBE2L3, UBE2M, UBE2N, UBE2NL, UBE2O, UBE2S, UBE3C, UBL4A, UBL5, UBN1, UBQLN1, UBR2, UBR4, UBXN1, UCHL5,
UCK2, UFL1, UGDH, UGP2, UHRF1, UMPS, UNC45A, UNC80, UPF1, UPF2, UQCRC1, UQCRC2, USO1, USP10, USP15, USP24, USP39, USP7, USP9X, UTP14A, UTP18, UTP3, VAC14, VAMP3, VAMP8,
VANGL1, VAPA, VARS1, VASP, VAT1, VCAM1, VCL, VCP, VDAC1, VDAC2, VDAC3, VHL, VIM, VPS13B, VPS28, VPS33A, VPS33B, VPS35, VPS36, VPS37C, VPS45, VPS51, VSNL1, VTA1, VTN,
WASHC5, WBP11, WBP2, WDFY3, WDR1, WDR11, WDR18, WDR33, WDR36, WDR45B, WDR6, WDR77, WRAP73, WRNIP1, XAB2, XPA, XPO1, XPO4, XPO5, XPO7, XPOT, XRCC1, XRCC4, XRCC5, XRCC6,
XRN1, XRN2, YAE1, YARS1, YARS2, YBX1, YBX3, YEATS4, YES1, YLPM1, YTHDC1, YTHDC2, YTHDF1, YTHDF2, YTHDF3, YWHAB, YWHAE, YWHAG, YWHAQ, YWHAZ, ZBTB7C, ZC2HC1A, ZC3H11A, ZC3H15, ZC3H4,
ZC3HAV1, ZC3HAV1L, ZC3HC1, ZCCHC10, ZCCHC3, ZCCHC8, ZFP91, ZFR, ZMPSTE24, ZNF121, ZNF281, ZNF384, ZNF510, ZNF638, ZNF787, ZNF830, ZNFX1, ZNG1F, ZRANB2, ZW10, ZWILCH, ZYX
